Organism: Mus musculus
Source: miEAA, miRPathDB GO Biological process mature

microRNAs (5):
- mmu-miR-291b-5p
- mmu-miR-127-3p
- mmu-miR-582-3p
- mmu-miR-291a-5p
- mmu-miR-142a-5p

microRNA set: cell-cell signaling by wnt
